positive regulation of myoblast differentiation
Homo sapiens, Harmonizome dataset GO Biological Process Annotations 2023

Any process that activates or increases the frequency, rate or extent of myoblast differentiation. A myoblast is a mononucleate cell type that, by fusion with other myoblasts, gives rise to the myotubes that eventually develop into skeletal muscle fibers. (Gene Ontology, GO_0045663)

Link: http://amigo.geneontology.org/amigo/term/GO_0045663
Set type: biological process
Association: gene-biological process associations from curated gene annotations
Measurement: association by literature curation

Genes (39):
ACTB, ACTL6A, ACTL6B, AKIRIN1, ARID1A, ARID1B, ARID2, BOC, BRD7, BTG1, DPF3, HIF1AN, IGFBP3, KAT5, LRRC8A, MAPK14, MEF2C, MYF5, MYF6, MYOD1, MYOG, PBRM1, PHF10, PLCB1, RANBP3L,
RBM24, RIPOR2, SMARCA2, SMARCA4, SMARCB1, SMARCC1, SMARCC2, SMARCD1, SMARCD2, SMARCD3, SMARCE1, SMYD1, SOX4, XKR8
